Disease: congenital disorder of glycosylation type IIc
Species: Mus musculus
Database: Rat Genome Database disease ontology annotations
Description: A congenital disorder of glycosylation type II that has material basis in an autosomal recessive mutation of the SLC35C1 gene on chromosome 11p11.2.
Identifier: DOID:0070255
Synonyms: CDG2C; CDG IIc; CDGIIc; congenital disorder of glycosylation type 2C; Rambam Hasharon syndrome; RHS
Parent terms: is a congenital disorder of glycosylation type II; is a autosomal recessive disease
Evidence codes: IAGP association of genotype and phenotype; ISO sequence orthology

Genes annotated directly (1):
- Slc35c1 (solute carrier family 35, member C1): IAGP from MouseDO; ISO from CTD; ISO from OMIM; 2 more
